# TEC (tec protein tyrosine kinase)

Organism: Homo sapiens
Source: KEA3, PIPs library
Content: binding partners predicted by PIPs

Interacting proteins (164):
ABL1, ABL2, ACVR1B, AGTPBP1, AGTR1, AKR7A2, ANP32B, ASGR1, BCAN, BCR, BLNK, BMX, BRD2, BTK, BUB3, C1QBP, C9, CBL, CCR2, CCR5, CD1A, CHN2, CNTN2, CRKL, CSF1R,
CSF2RB, CSK, CTLA4, CXCR4, EGFR, EHD1, ELMO2, EPOR, ERBB2, FGR, FYN, GAB1, GABRB1, GHR, GNA11, GNA14, GNAI1, GNAI3, GNG7, GRAP, GRB10, GRB14, GRB2, GRB7, H1-10,
H3-3A, HCK, HCLS1, HES1, HSPA8, IFNGR1, IFNGR2, IGF1R, IGFBP7, IL12RB2, IL3RA, IL4R, INSL3, INSR, IRS1, IRS2, ITGB3, ITK, ITSN1, JAK1, JAK2, KAT2B, KIR2DL3, KIT, KLF13,
KLK3, KPNA2, LCP2, LEPR, LYN, MAL2, MATK, MDGA1, MGMT, MPL, MST1R, NCF2, NCK1, NCK2, NFKBIA, OPTC, OSTF1, PDGFRA, PDGFRB, PIK3R2, PIP4K2A, PKMYT1, PLEKHA4, PPIA, PPP2CA,
PPP2R5A, PRKCA, PRKCE, PRKCG, PRKCH, PRKCI, PRKD3, PRLR, PRMT5, PSMA3, PTK2B, PTK6, PTPN1, PTPN11, PTPN12, PTPN2, PTPN6, PTPRC, PTPRJ, RAF1, RASA1, RELB, RPS6KA1, SAFB, SH2B3,
SH3BP2, SIVA1, SLA2, SMAD1, SMAD2, SMAD3, SOCS1, SOCS3, SRC, ST14, STAM, STAM2, STAP2, STAT1, STAT2, STAT3, STAT5A, STAT5B, STAT6, SYK, SYNGAP1, SYNRG, TGFB1, TLR1, TNFRSF1A,
TRAF1, TSHR, TUBA1B, TUBA3D, TUBA4A, TYK2, VAV1, VCP, VIL1, WASF3, WASL, WIPF1, YES1, ZAP70
